GO term: PDZ domain binding
Species: Danio rerio
Database: Gene Ontology annotations
Description: Binding to a PDZ domain of a protein, a domain found in diverse signaling proteins.
Identifier: GO:0030165
Synonyms: DHR-domain binding; GLGF-domain binding
Parent terms: is a protein domain specific binding
Aspect: molecular function
Evidence codes: IDA direct assay; IMP mutant phenotype; IPI physical interaction

Genes annotated directly (3):
- dlc (deltaC): enables, IDA PMID:15509766
- dld (deltaD): enables, IDA PMID:15509766; IMP PMID:15509766
- kidins220b (kinase D interacting substrate 220b): enables, IPI with pdzrn3b (has input pdzrn3b) PMID:22609016
